BUTALBITAL
Homo sapiens, DGIdb

Targets (20):
- GABRQ (gamma-aminobutyric acid type A receptor subunit theta): positive modulator; ChEMBL
- CHRNA7 (cholinergic receptor nicotinic alpha 7 subunit): TEND, TdgClinicalTrial
- GRIK2 (glutamate ionotropic receptor kainate type subunit 2): TEND, TdgClinicalTrial
- GABRA2 (gamma-aminobutyric acid type A receptor subunit alpha2): positive modulator; ChEMBL, TEND, TdgClinicalTrial
- GRIA2 (glutamate ionotropic receptor AMPA type subunit 2): TEND, TdgClinicalTrial
- GABRA1 (gamma-aminobutyric acid type A receptor subunit alpha1): positive modulator; ChEMBL, TEND, TTD, TdgClinicalTrial
- GABRB3 (gamma-aminobutyric acid type A receptor subunit beta3): positive modulator; ChEMBL
- GABRA4 (gamma-aminobutyric acid type A receptor subunit alpha4): positive modulator; ChEMBL, TEND, TdgClinicalTrial
- GABRD (gamma-aminobutyric acid type A receptor subunit delta): positive modulator; ChEMBL
- GABRP (gamma-aminobutyric acid type A receptor subunit pi): positive modulator; ChEMBL
- GABRA6 (gamma-aminobutyric acid type A receptor subunit alpha6): positive modulator; ChEMBL, TEND, TdgClinicalTrial
- GABRE (gamma-aminobutyric acid type A receptor subunit epsilon): positive modulator; ChEMBL
- CHRNA4 (cholinergic receptor nicotinic alpha 4 subunit): TEND, TdgClinicalTrial
- GABRA3 (gamma-aminobutyric acid type A receptor subunit alpha3): positive modulator; ChEMBL, TEND, TdgClinicalTrial
- GABRG3 (gamma-aminobutyric acid type A receptor subunit gamma3): positive modulator; ChEMBL
- GABRB1 (gamma-aminobutyric acid type A receptor subunit beta1): positive modulator; ChEMBL
- GABRB2 (gamma-aminobutyric acid type A receptor subunit beta2): positive modulator; ChEMBL
- GABRA5 (gamma-aminobutyric acid type A receptor subunit alpha5): positive modulator; ChEMBL, TEND, TdgClinicalTrial
- GABRG1 (gamma-aminobutyric acid type A receptor subunit gamma1): positive modulator; ChEMBL
- GABRG2 (gamma-aminobutyric acid type A receptor subunit gamma2): positive modulator; ChEMBL
